# P-type cadmium transporter activity

Organism: Saccharomyces cerevisiae S288C
Source: Gene Ontology annotations
Aspect: molecular function
Evidence codes: EXP inferred from experiment; IBA biological aspect of ancestor; IEA electronic annotation; IMP mutant phenotype

Enables the transfer of a solute or solutes from one side of a membrane to the other according to the reaction: ATP + H2O + Cd2+(in) = ADP + phosphate + Cd2+(out).

Genes annotated directly (3):
- YOR1 (ATP-binding cassette transporter YOR1): enables, EXP PMID:16814918
- PCA1 (cation-transporting P-type ATPase PCA1): enables, IMP PMID:10743563; IMP PMID:17107946; IEA; IBA
- YCF1 (ATP-binding cassette glutathione S-conjugate transporter YCF1): enables, IEA

Identifier: GO:0008551
Synonyms: cadmium exporting ATPase activity; cadmium-translocating P-type ATPase activity
Parent terms: is a cadmium ion transmembrane transporter activity; is a P-type ion transporter activity; is a ATPase-coupled monoatomic cation transmembrane transporter activity
